Organism: Xenopus tropicalis
Source: Alliance of Genome Resources disease annotations
Evidence codes: IEA electronic annotation

Associated genes (1):
- bnip1 (BCL2/adenovirus E1B 19kDa interacting protein 1): implicated via orthology, IEA based on BNIP1 (Hsa)

Disease: spondyloepiphyseal dysplasia, Holling type
A spondyloepiphyseal dysplasia characterized by disproportionate short stature and abnormalities of both the axial and appendicular skeleton with epiphyseal anomalies most prominent that has material basis in homozygous mutation in the BNIP1 gene on chromosome 5q35.
Identifier: DOID:0070825
Synonyms: SEDH
Parent terms: is a autosomal recessive disease; is a spondyloepiphyseal dysplasia
